Organism: Mus musculus
Source: Enrichr library MGI Mammalian Phenotype 2017
Set type: genes associated with a phenotype

Genes (10):
- Gsk3b (glycogen synthase kinase 3 beta)
- Pax9 (paired box 9)
- Prdm16 (PR domain containing 16)
- Tbx2 (T-box 2)
- Dlg1 (discs large MAGUK scaffold protein 1)
- Fuz (fuzzy planar cell polarity protein)
- Hand2 (heart and neural crest derivatives expressed 2)
- Hhat (hedgehog acyltransferase)
- Pkdcc (protein kinase domain containing, cytoplasmic)
- Rspo2 (R-spondin 2)

Set: MP:0009885 abnormal palatal shelf elevation
